Organism: Homo sapiens
Source: Gene Ontology annotations
Aspect: biological process
Evidence codes: IEA electronic annotation; IEP expression pattern; IMP mutant phenotype; ISS sequence or structural similarity; NAS non-traceable author statement

Genes annotated directly (6):
- NES (nestin): involved in, IMP PMID:19384922
- WNT3 (Wnt family member 3): involved in, IMP (happens during fibroblast growth factor receptor signaling pathway) PMID:25640183
- FGF2 (fibroblast growth factor 2): involved in, NAS (happens during fibroblast growth factor receptor signaling pathway) PMID:25640183
- ABCB1 (ATP binding cassette subfamily B member 1): involved in, IMP PMID:19384922
- CD34 (CD34 molecule): involved in, IEP PMID:17261663
- WNT7B (Wnt family member 7B): involved in, IEP PMID:19734317

Genes annotated directly: involved in, ISS; IEA (4):
DSG2, RNF43, TRIM71, ZNRF3

Further genes annotated to more specific terms (12):
- WNT2B (Wnt family member 2B)
- WNT5A (Wnt family member 5A)
- RUNX1 (RUNX family transcription factor 1)
- MECOM (MDS1 and EVI1 complex locus)
- SFRP2 (secreted frizzled related protein 2)
- WNT10B (Wnt family member 10B)
- YTHDF2 (YTH N6-methyladenosine RNA binding protein F2)
- ETV6 (ETS variant transcription factor 6)
- SIX2 (SIX homeobox 2)
- ANG (angiogenin)
- YJEFN3 (YjeF N-terminal domain containing 3)
- ARIH2 (ariadne RBR E3 ubiquitin protein ligase 2)

GO term: stem cell proliferation
The multiplication or reproduction of stem cells, resulting in the expansion of a stem cell population. A stem cell is a cell that retains the ability to divide and proliferate throughout life to provide progenitor cells that can differentiate into specialized cells.
Identifier: GO:0072089
Parent terms: is a cell population proliferation
Child terms with annotated genes: hematopoietic stem cell proliferation (12); mesenchymal stem cell proliferation (1)
